Transcription factor: FOXP3 (forkhead box P3)
Species: Homo sapiens
Database: ChEA3 tissue library, circulatory
Content: genes co-expressed with the factor in samples of this tissue

Co-expressed genes (300):
PTGDR2, UBXN11, GS1-393G12.13, NACA4P, SPAG8, CIMIP2B, HPCA, RPL17-C18orf32, BAIAP3, HMGN1P38, PHOX2A, P2RY11, DDTL, LDLRAD2, CABP7, NKX6-2, RP11-352E6.2, ANKRD19P, RP11-561B11.2, SPINT1, LPAR4, TOMM20L, RP11-468E2.2, RAD9A, GPR62,
PABPC4, B3GNT4, AP005242.1, AC073310.4, KRT18P10, RPL28, RMND5B, ZBTB7A, TMEM184A, CCN6, CTD-2192J16.22, RP11-574K11.31, IDI2, CDK11B, ESPN, RPL12P13, PTTG3P, RPL13, BANF1P3, LSMEM2, NPRL3, RP11-188I24.1, RP11-435I10.4, DEGS2, RPL21P75,
AFG3L2P1, CTC-260F20.3, CCDC74BP1, RP4-791C19.1, POLR3G, USP14, P2RX5-TAX1BP3, SLC5A2, CIMIP2A, SH2D7, SNAP29, RP11-140L24.4, DUSP5P2, RP1-21P18.1, AP000568.2, METTL5, MMACHC, DLEC1, GRIN3B, ATP6V1C2, ASAP1, RPS4XP22, BNIP3P9, HMGN2P13, PHKG1,
CKS1BP6, FAM110A, TREH, NMT2, CMBL, UBE2Q2P10, RPL29P12, RP11-20I23.1, RPL23AP57, CPLX1, RP3-486D24.1, PCMTD1P7, PABPC1, ATP2A1, RP11-757G14.3, C7orf57, ATXN2L, HM13, RP11-603J24.9, RPL12P33, MAP2K1P1, PDGFRL, RP11-156P1.2, MALSU1, TAF10,
HSP90AB2P, PTCD1, REC8, ITGB4, KRT19P1, AGBL5, RP1-152L7.5, NSUN5P2, RP11-159H3.1, EIF5B, GS1-257G1.1, HNRNPCP3, RP3-342P20.2, RP4-583P15.15, RSPO3, PLD4, CCDC175, ZNF90, TBC1D3G, MBLAC2, ISYNA1, RPL7P26, CNTN1, DGCR6, CBX6,
RPL32, RPSAP29, EME1, COL8A2, RPLP1, RPL7P36, UBE2D2, COX5A, CATSPERH, AGGF1P7, RPS3AP43, RNF39, CHERP, CAV2, RAB14, MXD3, SF3B2, RPSAP55, SCX, ZC3H18, CTD-2550O8.5, RPL10AP6, RTF1, DDX51, POM121C,
CTC-448F2.3, CNOT3, AC006014.8, MTRNR2L3, BRD4, RPL23AP37, RNASEK-C17orf49, CCT5P2, BOLA2, RCC2P7, SLC5A10, RPL21P4, TERF2, OFD1P15Y, RP11-468E2.4, PPP1R14BP2, PELP1, DIAPH3, CDHR2, PDE4DIPP4, RP11-632C17__A.1, GRIK5, RP11-549A6.1, UQCC6, OR7E4P,
WDR45BP1, GNAS, AC083873.4, MIF4GD, RAD23A, HNRNPA1P61, RGS7, EHD1, GSK3A, VPS4A, FUS, TOMM20, RPL9P7, GNB1, KCNN4, RP11-183G22.1, RAC1, LDOC1, NOL7, MYL12BP2, RPL12P15, RPS15AP5, AC087650.1, ZNF354A, RFX1,
DIMT1, AL592183.1, KLF16, RPS28, LTO1, CCDC97, ATP6V0C, RPL23AP63, TEN1-CDK3, RP11-542C16.2, RPS8, GORASP2, RPS26, C6orf136, RPLP0P2, TMEM11, CRTC1, LINGO1, CIZ1, NFIC, NRG1, VAPB, ZNF384, RP11-153M3.1, PPP2R5E,
CFL1P2, PDRG1, RPL5P9, TIMM9, PKMP4, ARPC5L, RPL13AP3, SURF6, TOX, TMEM79, CMIP, PUS1, PPIAP15, RP11-10F11.2, CSNK2B, DOC2A, PHB1P4, ATP6V0A4, PTCHD3P3, CXorf38, RP11-535M15.2, RPL5P8, RP1-49C23.1, RP11-2C24.9, CITED2,
ACTN4, SF1, RP11-58A17.2, MPL, EIF4A1P7, HOXA10-HOXA9, KRT18P17, RPL23, SF3A1, AC016894.1, RPS4XP13, ZCRB1, UCP2, HSD17B12, OTUD5, ALG1L9P, RAB11B, ABR, PRCC, CSNK1D, BTC, NOBOX, ENTPD2, ZPR1, MMP24,
DUT, ACTN4P1, FAM120A, FUNDC2P2, AC125238.2, EEF1A1P24, RP11-326E7.1, GCSH, PCGF2, CCDC137, GADD45GIP1, RP3-514P16.1, TREX2, INO80B-WBP1, OR7E129P, SAP130, EEF1A1P4, TFCP2, GPN2, CEP104, RELA, SYBU, EIF2S2P4, RTN4, DAP
